Compound: CZ415
Species: Homo sapiens
Database: Probes & Drugs

Targets (6):
- KCNH2 (potassium voltage-gated channel subfamily H member 2): cellular pActivity 4.32
- MAPKAP1 (MAPK associated protein 1): cellular pActivity 7.83
- MLST8 (MTOR associated protein MLST8): cellular pActivity 7.83
- MTOR (mechanistic target of rapamycin kinase): biochemical pActivity 8.0
- RICTOR (RPTOR independent companion of MTOR complex 2): cellular pActivity 7.83
- RPTOR (regulatory associated protein of MTOR complex 1): cellular pActivity 7.84
